Transcription factor: Hnf1a (HNF1 homeobox A)
Species: Rattus norvegicus
Database: TransmiR v3, ChIP-seq

Level 1: binding at a predicted promoter (8):
rno-mir-674 rno-mir-122 rno-mir-31b rno-mir-31a rno-mir-3574 rno-mir-582 rno-mir-375 rno-mir-126b

Level 2: binding at a promoter supported by high-throughput data (4):
- rno-mir-192
- rno-mir-194-2
- rno-mir-21
- rno-mir-802
